# positive regulation of natural killer cell degranulation

Organism: Sus scrofa
Source: Gene Ontology annotations
Aspect: biological process
Evidence codes: IEA electronic annotation

Any process that activates or increases the frequency, rate or extent of natural killer cell degranulation.

Genes annotated directly (2):
- LAMP1 (lysosomal associated membrane protein 1): involved in, IEA
- AP1G1 (adaptor related protein complex 1 subunit gamma 1): involved in, IEA

Identifier: GO:0043323
Synonyms: positive regulation of natural killer cell granule exocytosis; positive regulation of NK cell degranulation; positive regulation of NK cell granule exocytosis; up regulation of natural killer cell degranulation; up-regulation of natural killer cell degranulation; upregulation of natural killer cell degranulation
Parent terms: is a positive regulation of leukocyte degranulation; is a regulation of natural killer cell degranulation; is a positive regulation of natural killer cell mediated cytotoxicity
Regulates: positively regulates natural killer cell degranulation
